# Undetectable light- and dark-adapted electroretinogram

Organism: Homo sapiens
Source: DisGeNET, all sources
Class: Finding

Score 0.1 to 0.3 (11):
- ADAR (adenosine deaminase RNA specific)
- IMPDH1 (inosine monophosphate dehydrogenase 1)
- MT-ATP6 (mitochondrially encoded ATP synthase 6)
- RP9 (RP9 pre-mRNA splicing factor)
- RP1 (RP1 axonemal microtubule associated)
- CLRN1 (clarin 1)
- NR2E3 (nuclear receptor subfamily 2 group E member 3)
- NUP62 (nucleoporin 62)
- AIPL1 (AIP like 1 HSP90 co-chaperone)
- RPGRIP1 (RPGR interacting protein 1)
- CERKL (CERK like autophagy regulator)

UMLS: C4021570
